Human hepatitis A virus Hu/Sierra Leone/SLF88/1988: curated Gene Ontology annotations
Source: UniProt-GOA
Evidence codes: ISS sequence or structural similarity

5'-3' RNA polymerase activity (molecular function, GO:0034062)
- Q8V0N6 (Genome polyprotein): enables, ISS

ribonucleoside triphosphate phosphatase activity (molecular function, GO:0017111)
- Q8V0N6: enables, ISS

host cell cytoplasm (cellular component, GO:0030430)
- Q8V0N6: located in, ISS

host cell cytoplasmic vesicle membrane (cellular component, GO:0044162)
- Q8V0N6: located in, ISS

host cell membrane (cellular component, GO:0033644)
- Q8V0N6: located in, ISS

host cell mitochondrial outer membrane (cellular component, GO:0044193)
- Q8V0N6: located in, ISS
